BARX2 (BARX homeobox 2)
Homo sapiens, ChEA3 tissue library, ovary

Content: genes co-expressed with the factor in samples of this tissue

Co-expressed genes (300):
TRAV4, TMOD4, RP11-203L2.3, DNAJA1P1, AC078899.3, RPS7P9, RP11-359H3.1, RP11-339A11.1, RP1-276J11.3, PTP4A1P6, AC103563.7, RP11-126F18.2, RP11-131J4.12, EZHIP, NCAPGP2, CTC-232H10.1, RP11-728C8.1, RP11-338N12.1, ALMS1P1, OR5AC4P, RP1-290I10.2, OR2H5P, RP11-175P19.2, RP11-885B4.2, AC012493.1,
TAAR4P, AC092570.1, OSBPL9P2, ELOCP2, IGHV3-57, CTD-2206N4.4, OR4Q1P, MTND6P19, RP5-1025A1.2, SUCLA2P3, RP11-428P16.3, AC026271.5, RP11-378I6.2, MANSC4, AC009474.1, VENTXP4, RPS4XP19, RP11-123C21.3, ZSCAN4, VPS26AP1, RP11-21I4.2, RP4-792G4.3, THUMPD1P1, UGT1A13P, RP11-745I13.1,
FBXO36P1, RP11-395G17.1, BX842568.2, RPL5P20, MTND1P35, KB-1396H2.2, IGHV3OR16-6, YAP1P1, AC025263.3, HMGB3P14, SSX4, SSX4B, ST13P10, LCTL, MRPL45P1, MCHR2, CD1A, HDAC1P2, OR10G7, RP11-244K5.6, RP1-153P14.3, OR4A1P, HNRNPA1P21, OR9Q2, RP11-123M21.2,
RPL7AP56, PXT1, RP11-386I23.1, RP11-445O16.2, RP11-77K12.5, WDR45, RP5-837I24.1, RP11-435I10.4, GS1-165B14.2, ECD, OR10T1P, PABPC1L2A, RP11-290O12.1, HSP90AA4P, RP11-536C10.12, RP11-162A23.5, IFT70A, RP11-691N7.6, KDF1, RP11-10G12.2, TOMM20P2, RP11-241F15.10, IMPDH1P11, NPM1P33, HINT2P1,
MAP6, SVIP, NCBP2AS2, RP11-99A14.1, KCNAB3, RP11-1217F2.21, AP000350.6, CHCHD3, PFN1P1, FBXL8, RP11-540B6.3, PRELID1P4, FBXO24, KB-1572G7.4, TMC7, NACA4P, RP11-56M3.1, RBM22P2, HDAC8, TMEM117, AADACL2, SLC25A41, HS3ST2, AC087499.5, CTD-2528L19.4,
CHRNA5, KAT7, RP11-1223D19.2, KCNMB3, AL928654.7, CYB5D1, RP13-225O21.5, FGF23, FAR2P3, CATSPER3, ZBED10P, SPICE1, RP11-402K9.1, RPL12P16, RPL32P29, PCLO, RP11-402P6.13, RP1-190J20.2, RP11-392E22.9, PGAM1P5, RP11-126D17.1, SYCP3, LILRB2, GMPSP1, CHCHD4P3,
RHOQP2, NOS2P3, BTNL8, TMEM187, MTND6P12, RP11-756P10.3, HCG4P3, AC006509.7, RP11-58E21.1, GCC1, CPXCR1, ARHGEF26, FRMPD3, AC105052.1, LCE3D, MT-ND2, PDE6A, RP11-356M20.2, RP11-366M4.17, AC000078.5, RP11-328L11.1, RP11-558O12.1, CTD-2542C24.2, FGF8, ATP5MC1P6,
CTNNBL1, ACSL6, PLXDC1, OSR2, SPATA32, RP11-90H3.1, GTF2IRD1P1, XAGE2, RARG, ARHGAP42P1, RPL10AP2, RFTN1P1, GPATCH3, TTC16, NDUFAF8, LCE3E, RPL10P3, RPS23P8, ACTG1P9, DPP6, LCMT2, CTD-2510F5.6, NKX6-2, ZFP64, MAFF,
NUTM2A, AKAP3, RPL7L1P10, EEF1A1P39, RP11-113I24.1, HLA-DOB, FAM180A, NR2E3, COL8A1, ELF5, DNAJB5P1, NAP1L2, LINC00680, TRPV5, RP11-235D19.2, ANXA13, BDH2P1, MRPL37P1, SHC4, CAPN12, PHB1P19, CEMP1, AC079150.2, LRP2BP, AC055733.1,
RP11-889L3.4, CLIC2, MLLT10P1, RNF217, RPL3P6, USP6, ZNF286B, RP11-325P15.2, CES5AP1, SOAT2, AC105339.1, RP11-563H6.1, RP1-22N22.1, SLC6A11, RP3-388M5.8, KISS1, RPSAP73, RP11-624L12.1, CETN3, CTD-2062F14.2, MYBPHL, RP11-249L21.4, USP8P1, LCA5L, RP11-350D17.3,
MRPL49P1, RSPH14, RP11-8L18.2, RPL23AP57, RP11-306K13.1, TADA2A, RP11-578F21.4, CDS1, COL6A4P1, TPH2, DISP2, BCORP1, RP11-777B9.5, AC144530.1, RP11-715G15.2, DNAJB7, WNT7B, THG1L, RP1-232L22__B.1, MAP1LC3B2, RPS6P7, RP11-569D9.5, GLUD1P3, H3C9P, SCART1,
STOX2, RP11-603J24.9, RTL5, MT1M, GCM1, PPP2R2C, ACKR2, HMGB1P5, NOP56P1, S100A14, DRC11, DFFB, CDC73, PDCD6IPP2, WWP1, BNIP3P39, SOX15, DNAJC30, KCNAB1, RP1-168P16.3, OPN1MW2, ENO1P1, RP11-616K22.1, RP11-40C6.2, UBE2Q2P10
